ZNF776 (zinc finger protein 776)
Homo sapiens, TransmiR v3, ChIP-seq

Level 1: binding at a predicted promoter (31):
hsa-mir-10396a, hsa-mir-10401, hsa-mir-12136, hsa-mir-1301, hsa-mir-1302-10, hsa-mir-1302-3, hsa-mir-2467, hsa-mir-26a-1, hsa-mir-3648-1, hsa-mir-3648-2, hsa-mir-3680-2, hsa-mir-3913-1, hsa-mir-3913-2, hsa-mir-3921, hsa-mir-4440, hsa-mir-4441, hsa-mir-4477a, hsa-mir-4485, hsa-mir-4520-2, hsa-mir-4793, hsa-mir-550a-2, hsa-mir-5696, hsa-mir-626, hsa-mir-6724-1, hsa-mir-6724-3,
hsa-mir-6728, hsa-mir-6752, hsa-mir-6835, hsa-mir-6859-2, hsa-mir-7-3, hsa-mir-8089

Level 2: binding at a promoter supported by high-throughput data (47):
- hsa-mir-762
- hsa-mir-3179-1
- hsa-mir-1914
- hsa-mir-5000
- hsa-mir-6859-3
- hsa-mir-3121
- hsa-mir-640
- hsa-mir-4779
- hsa-mir-3150a
- hsa-mir-3173
- hsa-mir-4782
- hsa-mir-5001
- hsa-mir-1226
- hsa-mir-3680-1
- hsa-mir-6070
- hsa-mir-559
- hsa-mir-491
- hsa-mir-4651
- hsa-mir-877
- hsa-mir-5009
- hsa-mir-4774
- hsa-mir-1292
- hsa-mir-1825
- hsa-mir-3179-4
- hsa-mir-4503
- hsa-mir-1278
- hsa-mir-4438
- hsa-mir-6862-1
- hsa-mir-562
- hsa-mir-4777
- hsa-mir-6862-2
- hsa-mir-4707
- hsa-mir-558
- hsa-mir-3177
- hsa-mir-6512
- hsa-mir-647
- hsa-mir-3939
- hsa-mir-6514
- hsa-mir-2909
- hsa-mir-5094
- hsa-mir-4786
- hsa-mir-4519
- hsa-mir-1253
- hsa-mir-3942
- hsa-mir-3115
- hsa-mir-4644
- hsa-mir-6866
